# positive regulation of skeletal muscle tissue development (GO:0048643)

Organism: Mus musculus
Source: miEAA, GO Annotations indirect mature

microRNAs (50):
mmu-miR-17-5p, mmu-miR-434-3p, mmu-miR-106a-5p, mmu-miR-210-3p, mmu-miR-101b-3p, mmu-miR-106b-5p, mmu-miR-185-5p, mmu-miR-20a-5p, mmu-miR-3102-5p, mmu-miR-136-5p, mmu-miR-340-5p, mmu-miR-350-3p, mmu-miR-15a-5p, mmu-miR-9-5p, mmu-miR-129-5p, mmu-miR-223-3p, mmu-miR-26a-5p, mmu-miR-144-3p, mmu-miR-669a-3-3p, mmu-miR-200a-3p, mmu-miR-669n, mmu-miR-1192, mmu-miR-27b-3p, mmu-miR-7b-5p, mmu-miR-344e-3p,
mmu-miR-203-5p, mmu-miR-669o-3p, mmu-miR-93-5p, mmu-miR-27a-3p, mmu-miR-126a-5p, mmu-miR-24-3p, mmu-miR-410-3p, mmu-miR-30e-5p, mmu-miR-16-5p, mmu-miR-495-3p, mmu-miR-425-5p, mmu-miR-324-3p, mmu-miR-344d-3p, mmu-miR-669f-3p, mmu-miR-680, mmu-miR-291b-3p, mmu-miR-669a-3p, mmu-miR-451a, mmu-miR-690, mmu-miR-875-5p, mmu-miR-327, mmu-miR-5101, mmu-miR-1912-3p, mmu-miR-181a-5p, mmu-miR-20b-5p
